microRNA set: Highly expressed in Melanocyte
Species: Rattus norvegicus
Database: miEAA, Cellular miRNAome Highly expressed mature

microRNAs (13):
- rno-miR-146a-5p
- rno-let-7c-5p
- rno-miR-181a-5p
- rno-miR-21-5p
- rno-miR-30d-5p
- rno-let-7f-5p
- rno-let-7i-5p
- rno-miR-148a-3p
- rno-miR-10b-5p
- rno-miR-10a-5p
- rno-miR-92a-3p
- rno-miR-22-3p
- rno-miR-191a-5p
